Disease: X-linked cone-rod dystrophy 3
Species: Mus musculus
Database: Alliance of Genome Resources disease annotations
Description: A cone-rod dystrophy that has material basis in mutation in the CACNA1F gene on chromosome Xp11.
Identifier: DOID:0111007
Synonyms: CORDX3
Parent terms: is a cone-rod dystrophy; is a X-linked recessive disease
Evidence codes: IEA electronic annotation

Associated genes (1):
- Cacna1f (calcium channel, voltage-dependent, alpha 1F subunit): implicated via orthology, IEA based on CACNA1F (Hsa)
